# polycystic liver disease 3

Organism: Danio rerio
Source: Alliance of Genome Resources disease annotations
Evidence codes: IEA electronic annotation

A liver disease characterized by the development of multiple liver cysts that usually becomes apparent in adulthood that has material basis in heterozygous mutation in the ALG8 gene on chromosome 11q14.

Associated genes (1):
- alg8 (ALG8 alpha-1,3-glucosyltransferase): implicated via orthology, IEA based on ALG8 (Hsa)

Identifier: DOID:0060976
Synonyms: PCLD3; polycystic liver disease 3 with or without kidney cysts
Parent terms: is a polycystic liver disease
